# Pseudovaginal perineoscrotal hypospadias

Organism: Homo sapiens
Source: Enrichr library Rare Diseases AutoRIF Gene Lists
Set type: genes associated with a disease
Resource: https://amp.pharm.mssm.edu/geneshot/

Genes (10):
SRD5A2, SRY, GPC3, HSD17B2, HSD17B3, AGA, WT1, NR5A1, KIT, SALL4
